Gene list: 18245496-Table3
Species: Homo sapiens
Database: Harmonizome dataset GeneSigDB Published Gene Signatures
Study: PMID:18245496
Link: http://genesigdb.org/genesigdb/signaturedetail.jsp?signatureId=18245496-Table3
Set type: PubMedID
Association: gene-PubMedID associations by PubMedID of publication reporting gene signature
Measurement: association by data aggregation

Genes (40):
- ADAMDEC1 (ADAM like decysin 1)
- ADRB1 (adrenoceptor beta 1)
- AMFR (autocrine motility factor receptor)
- APOLD1 (apolipoprotein L domain containing 1)
- ARL17A (ARF like GTPase 17A)
- CCL5 (C-C motif chemokine ligand 5)
- CCR7 (C-C motif chemokine receptor 7)
- CD52 (CD52 molecule)
- CRYBB2 (crystallin beta B2)
- CXCR4 (C-X-C motif chemokine receptor 4)
- CYTIP (cytohesin 1 interacting protein)
- DNAJC15 (DnaJ heat shock protein family (Hsp40) member C15)
- DUSP2 (dual specificity phosphatase 2)
- EIF2S3 (eukaryotic translation initiation factor 2 subunit gamma)
- GPR183 (G protein-coupled receptor 183)
- GZMA (granzyme A)
- IDO1 (indoleamine 2,3-dioxygenase 1)
- IFI44L (interferon induced protein 44 like)
- IGHM (immunoglobulin heavy constant mu)
- IGKC (immunoglobulin kappa constant)
- IGKV1D-13 (immunoglobulin kappa variable 1D-13)
- IL23A (interleukin 23 subunit alpha)
- IL7R (interleukin 7 receptor)
- ISG15 (ISG15 ubiquitin like modifier)
- ITK (IL2 inducible T cell kinase)
- JCHAIN (joining chain of multimeric IgA and IgM)
- LGALS8 (galectin 8)
- LYZ (lysozyme)
- MMP9 (matrix metallopeptidase 9)
- NTN3 (netrin 3)
- PI15 (peptidase inhibitor 15)
- PLGLB2 (plasminogen like B2)
- PTPRC (protein tyrosine phosphatase receptor type C)
- RASA4 (RAS p21 protein activator 4)
- SF1 (splicing factor 1)
- STAP1 (signal transducing adaptor family member 1)
- STAT1 (signal transducer and activator of transcription 1)
- TCIM (transcriptional and immune response regulator)
- THEMIS2 (thymocyte selection associated family member 2)
- ZNF654 (zinc finger protein 654)
